regulation of tube diameter, open tracheal system
Drosophila melanogaster, Gene Ontology annotations

Ensuring that a tube in an open tracheal system is of the correct diameter. When primary branches form their lumens are small (less than 2 micrometers) in caliber and must undergo regulated expansion during larval life to reach their mature size.

Identifier: GO:0035158
Synonyms: regulation of tracheal tube diameter
Parent terms: is a regulation of tube size, open tracheal system; is a regulation of tube diameter
Aspect: biological process
Evidence codes: IMP mutant phenotype

Genes annotated directly (11):
- nrv2 (nervana 2): involved in, IMP PMID:12930776
- Atpalpha (Na pump alpha subunit): involved in, IMP PMID:12466193; IMP PMID:12930776
- deltaCOP (Coat Protein (coatomer) delta): involved in, IMP PMID:18398480
- kkv (krotzkopf verkehrt): involved in, IMP PMID:16139230
- gammaCOP (Coat Protein (coatomer) gamma): involved in, IMP PMID:18398480
- knk (knickkopf): involved in, IMP PMID:16339194
- rtv (retroactive): involved in, IMP PMID:16339194
- dpp (decapentaplegic): involved in, IMP PMID:10887083
- garz (gartenzwerg): involved in, IMP PMID:22349697
- Fas2 (Fasciclin 2): involved in, IMP PMID:12466193
- Sec24CD (Secretory 24CD): involved in, IMP PMID:20045324
